KIAA1143 (Homo sapiens): relations recorded in curated interaction databases

KIAA1143 interacts with AAR2 (IntAct/BioGRID) [PMID 28514442]; ACTC1 (BioGRID) [PMID 30890647]; APEX1 (BioGRID) [PMID 34079125]; APP (BioGRID) [PMID 21832049]; AQR (IntAct/BioGRID) [PMID 28514442, 33961781]; ARRB1 (BioGRID) [PMID 35831314]; BTBD9 (IntAct/BioGRID) [PMID 28514442]; BUD31 (IntAct/BioGRID) [PMID 28514442, 33961781]; C1orf162 (IntAct/BioGRID) [PMID 28514442, 33961781]; CBX3 (BioGRID) [PMID 34079125]; CCDC12 (IntAct/BioGRID) [PMID 28514442, 33961781]; CD2BP2 (BioGRID) [PMID 33961781]; CDC40 (IntAct/BioGRID) [PMID 28514442, 33961781]; CDC5L (IntAct/BioGRID) [PMID 28514442, 33961781]; CEP76 (IntAct/BioGRID) [PMID 21516116, 25416956, 32296183]; CRNKL1 (IntAct/BioGRID) [PMID 28514442, 33961781]; CSTF2 (BioGRID) [PMID 26344197]; DHX15 (BioGRID) [PMID 26344197]; DHX35 (IntAct/BioGRID) [PMID 28514442, 33961781]; EAPP (IntAct/BioGRID) [PMID 28514442, 33961781]; ECD (IntAct/BioGRID) [PMID 28514442, 33961781]; EWSR1 (BioGRID) [PMID 24999758]; FGB (IntAct/BioGRID) [PMID 28514442]; GPATCH1 (IntAct/BioGRID) [PMID 28514442, 33961781]; H2BC10 (BioGRID) [PMID 34079125].
KIAA1143 interacts with H2BC4 (BioGRID) [PMID 34079125]; H2BC6 (BioGRID) [PMID 34079125]; H2BC7 (BioGRID) [PMID 34079125]; H2BC8 (BioGRID) [PMID 34079125]; H3-3A (BioGRID) [PMID 36089195]; H3-3B (BioGRID) [PMID 36089195]; H3C1 (IntAct/BioGRID) [PMID 29568061, 36089195]; H3C10 (IntAct/BioGRID) [PMID 29568061, 36089195]; H3C11 (IntAct/BioGRID) [PMID 29568061, 36089195]; H3C12 (IntAct/BioGRID) [PMID 29568061, 36089195]; H3C2 (IntAct/BioGRID) [PMID 29568061, 36089195]; H3C3 (IntAct/BioGRID) [PMID 29568061, 36089195]; H3C4 (IntAct/BioGRID) [PMID 29568061, 36089195]; H3C6 (IntAct/BioGRID) [PMID 29568061, 36089195]; H3C7 (IntAct/BioGRID) [PMID 29568061, 36089195]; H3C8 (IntAct/BioGRID) [PMID 29568061, 36089195]; HSPA1A (BioGRID) [PMID 32687490]; HSPA1B (BioGRID) [PMID 32687490]; HSPA7 (BioGRID) [PMID 32687490]; ISY1 (IntAct/BioGRID) [PMID 28514442, 33961781]; KIF15 (IntAct/BioGRID) [PMID 26496610]; LMNA (IntAct/BioGRID) [PMID 29568061, 34079125]; MAPT (IntAct/BioGRID) [PMID 26269332]; MMGT1 (IntAct/BioGRID) [PMID 26496610]; NAA40 (BioGRID) [PMID 33916271].
KIAA1143 interacts with NCDN (BioGRID) [PMID 33961781]; NUP50 (BioGRID) [PMID 34079125]; PAXBP1 (IntAct/BioGRID) [PMID 28514442, 33961781]; POLR1G (BioGRID) [PMID 34079125]; PPIE (IntAct/BioGRID) [PMID 28514442, 33961781]; PPP2R2A (BioGRID) [PMID 35271311]; PRPF6 (IntAct/BioGRID) [PMID 28514442, 33961781]; PRPF8 (IntAct/BioGRID) [PMID 28514442, 33961781]; RBM22 (IntAct/BioGRID) [PMID 28514442, 33961781]; RECQL4 (BioGRID) [PMID 29229926]; RPL31 (BioGRID) [PMID 34079125]; SGTB (IntAct/BioGRID) [PMID 26496610]; SNRNP200 (IntAct/BioGRID) [PMID 28514442, 33961781, 35271311]; SNW1 (IntAct/BioGRID) [PMID 28514442, 33961781]; TBK1 (BioGRID) [PMID 37506885]; TBP (IntAct/BioGRID) [PMID 26496610]; TERF2IP (BioGRID) [PMID 34079125]; TIPARP (BioGRID) [PMID 35439318]; TRIM25 (IntAct) [PMID 20064372]; WDR83 (IntAct/BioGRID) [PMID 28514442, 33961781]; XAB2 (IntAct/BioGRID) [PMID 28514442, 33961781]; ZNHIT2 (IntAct/BioGRID) [PMID 28514442, 33961781]; ZRANB1 (BioGRID) [PMID 35944360].